# chrX 140117098 140117968

Organism: Rattus norvegicus
Source: miEAA, miRBase Cluster precursor

microRNAs (5):
- rno-mir-19b-2
- rno-mir-363
- rno-mir-92a-2
- rno-mir-20b
- rno-mir-17-2
